Factor: Zfp407 (zinc finger protein 407)
Organism: Mus musculus
Source: ChIP-Atlas target genes
Method: ChIP-seq peaks within 1 kb of the transcription start site, averaged over public experiments; at most 1,000 genes are listed

Genes ranked by mean peak score (1000):
Dnajc16 Btrc Ccnt1 Gtpbp2 Mmachc Ccdc163 Fyco1 Slc38a12 Nat9 Gorasp2 Map2k7 Rab5if Fbxw11 Ep400 Tmed2 Bod1l Erc1 Mtmr10 Fra10ac1 Zfp846 Crebl2 Rnf7 Pop7 Ap4e1 Pafah2
Asb7 Rab1a Calcoco1 Banp 9430015G10Rik Slc25a32 Dcaf13 Opa1 Stk32c Lrrc27 Rpia Get1 Josd2 Fitm2 Armc1 Ifrd2 Cox5a Ttc14 Dhx16 Wbp4 Elf1 Ciz1 Mccc1 Snrpc Cog7
Mvk Mmab Bbs5 Pierce2 Ccpg1 Ddx41 Nop14 Grk4 Ddx23 Timm13 N4bp2l2 Ptprf Nedd8 Gmpr2 St3gal2 Nup205 M6pr Tpp2 Aaas Lcorl Zcwpw2 Azi2 Zfyve1 Med6 Borcs7
Gpn3 Fam216a Dis3l2 Tsnaxip1 Ranbp10 Pemt Xpc Lsm3 Tmtc3 Cep290 Sass6 Atg4c Otud4 Zfp511 Tubgcp2 Scrib Nudt5 Cdc123 Prcc Cluh Klhl18 Kif9 Vta1 Mff Atp6v1h
Tmem248 Chmp4b Polr3a Rps12 Cdk5 Epg5 Ufl1 Erlec1 Asb3 Cul2 Nutf2 Rptor Gtf2b Nudcd1 Eny2 Htra2 Tchp Retsat Elmod3 Ppp4r3b Pyroxd1 Tmed5 Ccdc18 Max Cep128
Stxbp4 Cox11 Ppp1r15b Dgat1 Tmem39b Mapkbp1 Cdk7 Wdpcp Mdh1 Sepsecs Zbtb26 Rabgap1 Ppp6c Ndc1 Srr Smg6 Invs Gmfb Erp44 Capn15 Ier3ip1 Mrpl35 Zfp91 Slc35b4 Pigu
Tnpo3 Psmd9 Rfk Birc5 Gspt1 Cops6 Ralbp1 Zcchc8 Usp5 Cdca3 Pa2g4 Commd1 Ubxn1 Snx17 Eif2b4 Pold3 Ndufaf5 Esf1 Unk Mrps35 Ccdc77 Lrch4 Timm21 Tbcd Fbxo15
Trappc8 Ap2s1 Vrk1 Riok1 Dus2 Ddx28 Cage1 Stk25 Tyw3 Strn Cryz Med18 Tmem115 Ing3 1110004F10Rik Ikzf5 Acadsb Rad1 Pprc1 Brix1 Vcpip1 Wdr43 Smarcal1 LTO1 Clpb
Rpl3 Coil Cenps Zfyve19 Slmap Dnajc17 Phf13 Terf2 Ppm1l Gpank1 Csnk2b Rpp30 Tmem11 Obi1 Kbtbd8 Dus3l Clcn7 Aak1 Atad3a Mettl8 Dcaf17 Tmem43 Chchd4 C9orf72 Fbxo48
Repin1 Smn1 Katnal1 Zfp407 Sbf1 Bicd2 Coa6 Leng8 Zdhhc7 Tnpo2 Pdcd2l Sugp2 Armc6 Prmt7 Ncln Plekha1 Snapc2 Gtf2f2 Lgals8 Ttc32 Timm50 Ifrd1 Rpgrip1l Fto Zbtb7a
Frg1 Ap1s1 Trrap Scnm1 Lysmd1 Tars1 Atf2 Tarbp2 Map3k12 Timm22 Ap2m1 Tsfm Ppp1r35 Cdk5rap2 Phf12 Nudt15 Lamtor5 Rexo2 Ddx5 Cep95 Ccnt2 Nbr1 Brca1 Ankzf1 Copb1
Dync1i2 Atf6 Setmar Ints9 Hmbox1 Nuf2 Virma Mtrex Ift22 Dhx29 Clptm1 Napg Sdad1 Gar1 Triap1 Gatc Ndufa9 Kbtbd3 Aasdhppt Tmem258 Fen1 Ctdp1 Utp18 Mbtd1 Copg1
Fam168a Taf11 Atr 1700065D16Rik Sharpin Maf1 Aplf Ccdc142 Wnk1 Hsph1 Pole3 B9d1 4933430I17Rik Iftap Chmp7 Cstf1 Aurka Ciao2b Fubp3 Desi2 Mrpl19 Wdr12 Dhx33 Carf Inpp5k
Gss Phf23 Tspan4 Polr2l Tmem250 Gale Ndufb5 Mrpl47 Ints2 Exoc7 Abcb8 Spns1 Rangap1 Lsm6 Fam193a Rbl2 Sdccag8 Cep170 Phb1 Rpl38 Nxt1 Lancl2 Ift140 Cramp1 Aggf1
Mtpap Mitf Rhot1 Ddx42 Ccdc47 Sugp1 Mau2 Hagh Fahd1 Blmh Zswim9 Lig1 Thrap3 Wbp2 Txndc17 4933427D14Rik Atp5po Yif1b Kpna3 Msra Sfxn5 Nprl2 Kpna6 Cyb561d2 Rnf123
Mst1 Coq5 Mtif3 Zscan22 Rsrc2 Kntc1 Zfp637 Sacm1l Als2 Abcf2 Cherp Stx8 Cfap52 Smim11 Slc29a2 Fam90a1b Clasp1 Apoo Sec61a1 Htatsf1 Neurl4 2810408A11Rik Aph1a Sec11c Usp39
Calr3 Aarsd1 1700030K09Rik Maz Trmt5 Slc38a6 Fntb Ipo9 Fem1b Gid8 Dido1 Cutc Cox15 Vps29 Rad9b Srrm2 Heatr1 Serbp1 Uevld Qtrt2 Ccdc191 Ttc13 Snx16 Pdxdc1 Mpv17l
Arv1 Cant1 Exoc5 Ap5m1 Cep63 Anapc13 Pabpc1 Arfgap2 Thyn1 Acad8 Lig4 Abhd13 Kif11 Ormdl3 Mfn2 Bsdc1 Ndufb8 Nudt13 Golga4 Ubox5 Fastkd5 Zdhhc1 Tomt Lamtor1 Etfdh
4930579G24Rik Hdhd3 Pigbos1 Pigb Bud13 Polr3g Mblac2 Gtf2h4 Ttll11 Erdr1x Gid4 Pex11b Ggps1 Arid4b Crcp Pdcl Kctd3 Commd10 Clp1 Tpr Odr4 Eif2b5 Ado Cyb5b Flad1
Poc5 Tomm5 Slc25a51 Atad5 Wdr5 Slc9d1 Dcun1d2 Zfp809 Smarca4 Fam185a Ccdc146 Zfp189 Mrpl50 Eapp Sf3a2 Plekhj1 Nup43 Ndufs4 Get4 Dnlz Sympk Foxa3 Rnf113a1 Pan2 Ndufa1
Vipas39 Ahsa1 Setdb1 Ndufs1 Eef1b2 Pip5k1a Erlin2 Smg5 Xrra1 Spcs2 Gpatch1 Ppp1r7 Pask Fastkd1 Ogdh Rusf1 Dnajc15 Pcm1 Fdps B3galnt2 Mdh1b Fastkd2 Zswim8 Mgst3 Bnip1
Apool Tfeb Ddb1 Fem1a Vti1b Trpc4ap Nmt1 Rttn Gatb Fis1 Rabl6 Hspa12a Eno4 Itpr1 Tial1 Rps27a Clhc1 Napb Lztr1 Chchd3 Cnot4 Ap5s1 Cdc42bpb Smim30 Ogfod2
Gsk3a Mis18bp1 Bcl2l12 Alg9 Atp5f1e Sf3b2 Ppox Ssr3 Ppme1 C2cd3 Suclg1 Dym Pnkd Aamp Ric8b Mcfd2 Fbxl19 Scaf1 Rtcb Pus1 Srrt Ipo13 Hbs1l Cdc45 Nbas
Cdkal1 Zmat5 Zdhhc16 Uqcr10 Exosc1 Kmt2b Tle4 Rabac1 Snapin Tnfaip1 Ift20 Cpap Prpf4 Cdc26 Ift88 Cox6c Zfp607b Map3k10 Eloc Ogfod1 Nudt21 Zfp949 Fbf1 Zw10 Wdr46
Pfdn6 Chchd6 Sap30 Trub2 Tmem129 Tacc3 Map3k4 Smpd3 Rspry1 Psme3ip1 Cwc22 Ints4 Ubqln4 Lamtor2 Letm1 Usp48 Cnih4 Rplp2 Mrps25 Ahcy Tab3 Mrto4 Emc1 Phlpp1 Atrn
Rsbn1 Clec16a Gps2 Wasf1 Cdc40 Edem2 Zfp933 Ctu1 Zfp654 Cggbp1 Serpini1 Pdcd10 Ccdc90b Arhgap11a Nemf Bod1 Gins1 Alg14 Slc27a4 Ppp1r12b Rbm6 Rpl7 Rdh10 Luc7l Wapl
Pgls Men1 Mrpl11 Zfp839 Trmt1 Nacc1 Gpr108 Dnajb12 Limk2 Edem3 Chsy1 Tbc1d2 Ankrd11 Cnot1 Cdk19 Pank4 Pkig Xpot Pbk Rpl18a Smim13 Nfxl1 Msh6 Mrpl24 Gtf2i
Vps50 Rab5c Zfp1 Ccdc50 Csrnp2 Ppp2r5b Sf3b5 Vapa Znfx1 Eml6 Cep97 Ghitm Zfp354a Sirt4 Mrpl34 Abhd8 Cbx1 Gpt2 Emsy Atl3 Srprb Dynll1 Plaa Spa17 Siae
Kif2c Rap2a Trmt10a Mttp Rad18 Traf7 Tbcb Polr2i Tmem222 Gfus Usp35 Kctd21 Lrpprc Cdk8 Inpp5b R3hcc1l Ttc41 Hsp90b1 Espl1 Rfx1 Zfp90 Gprasp1 Armcx5 Zmynd12 Ppcs
Trak2 Cgrrf1 Dnm1l Stau1 Zdhhc14 Haus6 Skap2 Mynn Mrpl22 Fam53c Zfp317 Kat7 Prpf19 Oaz2 Nfx1 Wrn Purg Lta4h Tmem33 Thap11 Ints15 Abcc5 Stk35 Dcps Mars1
Clpx Ermp1 Naxd Dffa Zranb3 R3hdm1 Ccdc150 Nrde2 Mageb3 Ctdspl2 Dcaf12 Ccp110 Ptrhd1 Pomt2 Gstz1 Cenpo Ccdc126 Sac3d1 Arf6 Rnaseh2c Pde6d Naa38 Cyb5d1 Cops7b Rab29
Zfp568 Exo1 Zfp26 Zfp212 Rasa1 Mtln Cic Ubxn8 Mknk1 Zfp94 Ciao2a Wrnip1 Zfp513 Sft2d1 Rexo1 Psmd3 Polk Cert1 Kif13b Cox7c Clptm1l Ndufv1 Dhx30 Chmp6 Snx27
Rubcn Tmed9 Rdh14 Zgpat Tssc4 Arfrp1 Praf2 Zfp24 Pdia5 Rpl34-ps1 Rpl34 Nvl Krr1 Rad51 Pnpla6 Tmem160 Gemin6 Cbll1 Hbp1 Daam1 Thtpa Zfp580 Hscb Chek2 Smarcad1
Snx5 Mgme1 Smug1 C87436 G3bp2 Tmem245 Tfap4 Cwf19l1 Cdca8 Airim Med16 Ammecr1l Zfp691 Rps15a Zfp729a Trmt1l Swt1 Dstyk Pank3 Ttc1 Tmem127 Ciao1 Rps11 Clpp Urgcp
Gemin5 Gtf3c2 Bub3 Psmd7 Hdhd5 D030056L22Rik Zfp661 Psmb3 Polrmt Snx11 Lmnb2 Coasy Tfpt Prpf31 Itsn1 Cryzl1 Inip Bet1 Arl5a Med27 Zfp354c Rab30 Snip1 Dnali1 Zdhhc21
Thoc6 Hcfc1r1 Tmem185a Rpl15 Nkiras1 Zfp444 Poldip3 Dgcr8 Ube3c Zfp146 Map3k7 Bub1b Ccdc22 Srp68 Vps33b Rfc4 Sirt2 Nfkbib Zfp46 Ppcdc Txnl1 Dmac1 Taf6 Cnpy4 Secisbp2l
Slc25a19 Usp40 Ufsp2 Gtse1 Cfap96 Cdc34 Tcp1 Poc1a Mrpl18 Capn10 Morf4l1 Mettl26 Ubr2 Rpl30 Thap4 Prmt6 Atg4b Eif2s2 Syt3 Rexo4 Tmem147 Ssr2 Cfap69 Zfp383 Skic3
Rpp40 Arsk Ppil3 Nif3l1 Tsc2 Nthl1 Aktip Specc1 Fam222a Ttc33 Samd12 Prkn Pacrg Sdhaf2 Cpsf7 Pex19 Exosc6 Srsf2 Mfsd11 Prkci Med17 Macrod1 Lrwd1 Alkbh4 Trmt44
Tmem87a Ganc Tcof1 Sirt3 Psmd13 Cfdp1 Zc3h18 Mrpl48 Zfp108 Prune1 Mindy1 Eif4enif1 Zfp74 Tmem161a Spdye4b Rbak Prmt5 Mea1 Klhdc3 Ttc9c Hnrnpul2 Atf6b Acad12 Rnf5 Rnmt
Mims1 Scaf8 Taf8 Neil1 Casc3 Micos13 Armh3 Zfp715 Galm Adck1 Cxxc1 C2cd2 Orc4 Mbd5 Abraxas2 Wdfy2 Utp11 Mtif2 Tbc1d8b Zfp446 Abl1 Polr1b Parp2 Acadvl Paxip1
